GO term: molybdate ion transmembrane transporter activity
Species: Rattus norvegicus
Database: Gene Ontology annotations
Description: Enables the transfer of molybdate (MoO4 2-) ions from one side of a membrane to the other. Molybdate is the bivalent anion derived from molybdic acid.
Identifier: GO:0015098
Synonyms: molybdate transporter activity
Parent terms: is a transmembrane transporter activity
Aspect: molecular function
Evidence codes: IEA electronic annotation; ISO sequence orthology

Genes annotated directly (1):
- Slc61a1 (solute carrier family 61 member 1): enables, IEA; ISO
